DSTN
Homo sapiens, Harmonizome dataset Pathway Commons Protein-Protein Interactions

destrin (actin depolymerizing factor). The product of this gene belongs to the actin-binding proteins ADF family. This family of proteins is responsible for enhancing the turnover rate of actin in vivo. This gene encodes the actin depolymerizing protein that severs actin filaments (F-actin) and binds to actin monomers (G-actin). Two transcript variants encoding distinct isoforms have been identified for this gene. [provided by RefSeq, Jul 2008] (NCBI Entrez Gene Database, 11034)

Link: http://www.ncbi.nlm.nih.gov/gene/11034
Set type: interacting protein
Association: protein-protein associations from low-throughput or high-throughput protein-protein interaction data
Measurement: association by data aggregation

Genes (487):
ACACA, ACADVL, ACBD5, ACP1, ACSL3, ACSL4, ACSL5, ACSS2, ACTA1, ACTA2, ACTB, ACTG1, ACTN1, ACTN4, ADAP1, ADD1, ADD3, AGPS, AGR2, AHNAK, AIMP1, AIP, AKT1, ALDH1B1, ALYREF,
ANPEP, ANXA1, ANXA11, ANXA2, ANXA7, AP1B1, AP2A2, AP2B1, AP3S1, ARCN1, ARF1, ARF3, ARF4, ARF5, ARF6, ARFGEF2, ARHGAP1, ARHGAP8, ARHGDIB, ARHGEF10L, ARL1, ARRB1, ASAH1, ATP1A1, ATP1B3,
ATP6V1B2, ATP6V1H, B3GAT3, BABAM2, BAG6, BPNT1, BZW1, BZW2, C11orf58, CAMK2G, CAND1, CAPG, CAPZA1, CAPZA2, CAPZB, CASP3, CBS, CCDC22, CD44, CD63, CD9, CDC42, CDCP1, CDH1, CDK1,
CDK2, CES2, CFL1, CHMP2A, CHMP4B, CLIC1, CLTA, CLTC, CLTCL1, CNN2, CNOT9, COASY, COBLL1, COG1, COG4, COG6, COPA, COPB1, COPB2, COPG1, COPG2, COPS2, COPS3, COPS4, COPS5,
COPS6, COPS7A, COPS7B, COPS8, COPZ1, CPT1A, CROT, CSE1L, CST4, CSTA, CTNNA1, CTNNB1, CTNND1, CUL2, CUL3, CUL4A, CYFIP1, CYTH1, CYTH2, CYTH3, DCTN2, DIAPH1, DNAAF5, DNAJB12, DNM2,
DNPH1, DPP3, DRG1, DTYMK, DUSP23, DYNC1H1, DYNC1I2, DYNC1LI2, ECPAS, EED, EFHD2, EHD1, EHD4, EIF1B, EIF3M, ELMO1, ENO1, EPB41L1, EPB41L2, EPCAM, ERAP1, ESYT1, ETHE1, EXOC4, EZR,
FANCD2, FANCI, FAR2, FASN, FCHO2, FDFT1, FIG4, FLNA, FLNB, FLNC, FNTA, FNTB, FUBP1, G3BP1, G6PD, GAPDH, GCN1, GDI1, GET3, GFUS, GH1, GLMN, GNE, GNPAT, GPA33,
GPN1, HADHA, HADHB, HLA-A, HLA-B, HLA-H, HMGB1, HSD17B4, HSDL2, HSPB8, HUWE1, IGF2BP2, IGFBP7, IKBKE, ILF3, IPO4, IPO5, IQGAP1, IQGAP2, IQGAP3, ISG15, ITGA2, ITGA3, ITGA6, ITGAV,
ITGB1, ITGB4, ITGB5, ITSN1, IWS1, KIF5B, KLC4, KNTC1, KPNB1, KRAS, LAMP1, LAMTOR5, LAP3, LASP1, LBR, LDHA, LGALS3, LGALS4, LIMD1, LIMK1, LIMK2, LLGL2, LPCAT2, LRPPRC, LRRC59,
LTN1, MAP7, MAPK1, MAPK3, MAPK8, MAPRE1, MARCKSL1, MCAM, MCFD2, MCM7, MDM2, MDP1, MIF, MINPP1, MOGS, MROH1, MSN, MUC13, MVB12A, MX1, MYG1, MYH11, MYH14, MYH9, MYL12A,
MYL12B, MYL6, MYL6B, MYO18A, MYO1A, MYO1B, MYO1C, MYO1E, MYO1F, MYO6, NAA15, NACA, NADSYN1, NAP1L1, NCKAP1, NEDD4, NIPSNAP1, NIPSNAP2, NMI, NPM1, NRF1, NSDHL, NSF, NTPCR, NUDT4,
OLA1, OSBP, OTUB1, OXSR1, PAICS, PALLD, PCBP1, PCNA, PDCD10, PDCD6, PDIA3, PDLIM5, PDS5A, PDXK, PDZD8, PEX19, PFKFB2, PFKL, PFKM, PFKP, PGAM1, PHACTR4, PHB1, PHGDH, PHLDB1,
PIEZO1, PIGS, PINX1, PIP, PIP4K2C, PITPNB, PKM, PKN2, PLA2G4A, PLCB3, PLCD3, PLEC, PLEK2, PLIN3, PLLP, PLS1, POMP, POTEE, PPIA, PPIB, PPP1CA, PPP2R1A, PPP4R2, PRDX1, PRKCA,
PRKDC, PRPS2, PSMD9, PTER, PTGES2, PTMA, PTMS, PTPN9, PTTG1IP, PUM1, PXN, PYGB, RAB10, RAB11A, RAB11B, RAB12, RAB14, RAB15, RAB1A, RAB5B, RAB5C, RAB6A, RAB7A, RABL6, RAC1,
RAC2, RACK1, RALA, RALB, RAN, RANBP1, RCC2, RDX, REPS1, RHEB, RHOB, RNF114, RNH1, RPN1, RPN2, RRAS, RRBP1, RSU1, S100A9, SAR1A, SARNP, SCCPDH, SCP2, SDCBP, SEC22B,
SEC23A, SEC23IP, SEC24A, SEPTIN11, SEPTIN2, SEPTIN7, SEPTIN9, SERBP1, SERPINB1, SERPINB6, SET, SFXN1, SGPL1, SGTA, SHBG, SLC1A5, SLC25A1, SLC25A11, SLC25A24, SLC25A3, SLC25A5, SLC2A1, SLC2A14, SLC2A3, SLC7A1,
SLIRP, SMAD9, SMG1, SNAPIN, SNX2, SNX5, SP100, SPTAN1, SPTBN1, SQOR, SRP14, SRP54, SRP68, SRP72, SRP9, SRPK1, SRSF2, SSH1, SSRP1, ST13P4, STARD10, STAT1, STAT3, STAT6, STMN2,
STRN3, STXBP5, SUMO2, SUPT16H, SYNGR2, TAGLN2, TALDO1, TBC1D4, TESK2, TFRC, TKFC, TLN1, TMEM109, TMEM33, TMOD2, TMOD3, TMPO, TNIK, TNPO1, TOM1L2, TOMM34, TOMM70, TP53I3, TPD52, TPD52L2,
TPM2, TPM3, TPT1, TRIM28, TSPAN8, TTC1, TTC39B, TUBA1C, UBA1, UBA3, UBC, UBD, UBE2B, UBE2N, UBE2O, UBQLN1, UBQLN2, UBXN1, UCK2, UNC45A, UNK, URM1, VAC14, VCP, VPS35,
VPS51, VSNL1, VTA1, WASHC4, WDR11, XPO1, XPO5, XPO7, XPOT, ZC3H15, ZFYVE19, ZW10
